# Neutral lipid storage disease with myopathy

Organism: Homo sapiens
Source: Enrichr library Rare Diseases AutoRIF Gene Lists
Set type: genes associated with a disease
Resource: https://amp.pharm.mssm.edu/geneshot/

Genes (16):
ABHD5 ACADVL CD36 COIL CPT2 ETFA ETFB ETFDH ICAM1 MADD NFKBIA PLA2G4A PNPLA2 PNPLA8 SLC22A5 TG
